# ZNF410 (zinc finger protein 410)

Organism: Homo sapiens
Source: TransmiR v3, ChIP-seq

Level 1: binding at a predicted promoter (1):
- hsa-mir-12136
